Organism: Homo sapiens
Source: ENCORI (starBase), predicted sites supported by Argonaute CLIP-seq

Targets (1370):
DCPH1, PIM1, HNRNPC, BTBD2, ABHD2, SMARCA2, COPS7B, AK2, YTHDC2, PPM1F, PERP, JARID2, MAP1B, ARHGAP19, FEM1B, HNRNPUL2, CDC42, MAPRE3, FBXL18, RCAN1, TASOR, AHI1, DKK1, CDC42EP3, ENTPD6,
PPP1R12B, GIT1, ANKRD27, ZNF772, API5, HNRNPH1, PSD3, RANBP3, MYO1C, SLITRK5, H3-3B, REV3L, ODC1, COG8, CNOT6, SLC7A5, PYGO2, MTUS1, AC244197.3, ADGRL1, MAP3K20, FEM1C, PTP4A2, AC104581.2, TBPL1,
SPIRE1, ZNF320, HOXA9, FAF2, MED12L, PLEKHG3, BLTP1, SART3, E2F3, SPPL3, HOXB7, IPO9, FAM168B, CTNNA1, RCN1, MRFAP1, COLGALT1, ATXN1L, SRPRA, UBE2G1, RNF135, PLXNA1, PITPNM2, TAF8, RICTOR,
FAT1, BCL9L, RBMXL1, CANT1, CETN2, NFIB, CEACAM1, GOLGA7B, RETREG3, GPX7, PWWP3A, CTDNEP1, ZNF655, SYPL1, C19orf53, MME, ZC3HAV1, ASXL1, JKAMP, AFF1, MACROH2A1, CMTR2, SPRED2, AGAP3, AKAP11,
C1orf115, CPEB2, TOR3A, TRIP10, ADAMTS4, ATXN2L, SWAP70, PCGF3, TCF12, YWHAB, UNC119B, ELAVL3, CRY2, CENPF, MLEC, STK38L, CCDC137, NEK6, MFAP3, ZNF264, OLFM1, SSH3, TRAPPC1, CYB5B, PEA15,
MAFK, HMG20A, PKM, ASB1, FZD5, BRCC3, NOL6, RBBP9, ARL5B, PHF6, PIM2, CNKSR3, PTCH1, PNPLA2, PACSIN2, FGD5, YKT6, BRD1, SHISA5, ASXL2, RNF114, PSMD13, COX4I1, HNRNPAB, MAGEE1,
CERK, PPM1B, TMED9, STRAP, RAB8B, MYPN, MAFG, VPS13A, KLHDC2, SMAD3, MCFD2, ARHGAP5, CRMP1, MIB1, NAA16, SEPTIN9, SERBP1, KCTD5, HSDL1, ZFAND3, PALM2AKAP2, SAMD9L, B4GALT1, CHD9, AGPAT5,
POGK, DNAJC14, NEU3, NUBP2, ZNF280C, PXDN, PRR5-ARHGAP8, RANBP6, FN1, SNCG, ZNF263, HPCAL4, RAB22A, ARHGAP1, TP53, TYW3, RTL8A, PHLDA1, DCAF12, NIN, THBD, CHD6, TRIB3, MIA3, BCL11A,
GNPNAT1, DGCR8, LIMK1, EIF2S3, CNOT6L, AC068946.2, UNKL, RRM2, RIC3, SMG5, NKX3-1, C1S, CDK6, RBBP4, ENC1, GATAD2A, BCL2L12, PDCD7, SRSF6, UBTD2, NCOA3, BLTP3A, MAP1LC3B, TNRC18, SUPT6H,
CHEK1, NABP2, DUSP2, C1orf198, CALCOCO2, MYH10, CLTA, ZDHHC9, CLSTN1, ATG12, SCD, GRAMD4, ADNP2, PARD6B, TTBK2, TMEM80, ZBTB4, TMX3, PARP1, AKR1B1, TTC8, GCLM, DCP2, ELOC, SGK1,
STMN3, RGMB, PHF19, ANPEP, PLAU, CUX1, PPP1R8, IFT80, RUSC1, WEE1, ARHGAP29, CD81, TMTC3, ERF, SUSD5, PRDM1, CSTF2T, FBXL16, UBB, SAE1, MTPAP, MAP2K1, YIPF4, RAN, APLP2,
PPP1CB, PEG10, NKIRAS2, RAPGEF1, KMT2E, FERMT1, SMARCA4, SHANK3, LDLRAD3, PMAIP1, CARF, ZBTB5, REEP5, FOXK2, TMEM47, LAMTOR1, MKI67, SEC24D, KCTD12, ZNF346, FAM135A, SMAP2, TMCC3, CTCF, TCEAL9,
PLEC, IP6K1, ABCF2, EDEM1, UBL4A, NF1, ADD3, SERPINB9, KMT2A, UBN2, BLCAP, TSC22D1, MAN1A2, ABCC5, NBPF15, RPL13A, ZNF211, AC011511.4, CALM1, PISD, RRBP1, DGCR2, PAPOLA, DOCK4, CDC42BPB,
STAG2, IREB2, TMF1, PLOD1, CTSD, LRRFIP1, MSL1, VKORC1L1, CMTM4, GNG4, FDX1, RAB4B, FDFT1, DNM1L, KIF1A, YY1, FKTN, SACM1L, NAPEPLD, AMOTL1, TRIM33, SPATA2, MAP3K11, LASP1, ZNF276,
FOXRED2, VMA21, ZSCAN25, ARK2N, ZBTB38, KAZN, RPS5, ARPC5L, TBL1XR1, POM121C, RREB1, RANBP9, FBXO28, F2RL1, BACE1, SOX10, FYRD1, ERLIN1, TCOF1, CHD1, DDIT4, RRM2B, SRSF7, MAP4, SP1,
MAP4K5, TTL, SLC23A2, ZIC5, NEDD4L, ZNF770, GM2A, PGP, CAPNS1, EPHB4, OCEL1, SPTLC2, BIRC5, GMEB2, NBPF10, BRWD1, IL6, MGAT4A, SH3BP5L, EIF4EBP2, SIK2, MEX3C, ZNF280D, SALL1, SLC1A2,
APOLD1, RNPC3, NUCB1, MRRF, ANKRD52, RTF1, LHFPL2, KCTD3, TET2, PTGES3, BMPR2, MPZ, ST3GAL2, ZNF512, SULF2, ZC3H12A, SOWAHC, GLT8D1, CYREN, AL049844.1, LMNB1, PRKACB, GMFB, FOXP1, TIGAR,
BICRA, CAPZA1, ARFGEF1, AP000944.5, EEA1, SUDS3, TUBA1B, TNPO1, GHITM, ACTR3, PNPLA3, SNRPD1, PTBP1, CEBPZOS, RO60, ADCY1, TSPYL1, PITPNA, AAMP, DDX6, DZIP1L, FZR1, PKN2, PDIA5, RNASEK-C17orf49,
ACTB, CD47, CCNL2, BMI1, KCTD2, PRDX2, RAB3A, CREB1, ARL8B, GEMIN2, FHIP2A, SOD1, RAB1B, CRKL, DAAM1, PTBP3, FSCN1, PDXK, KLC1, UBE3C, AC005702.1, TCF4, DVL1, VGLL3, MN1,
PPIF, TRA2B, RCOR1, GINS1, TMEM245, H1-0, SLC7A6, INHBA, CDC42EP2, PPP2R5E, MAGI1, CAMK2A, AFF4, AASDHPPT, TNRC6A, ZFHX4, SNRPC, MIDN, CBLB, NECAP1, FGFR2, SLC49A4, POLR1B, PLSCR1, ATE1,
MAPKAP1, RASSF3, CTPS2, KRR1, PCDH1, CXCR4, RNF38, NDUFAF8, RBM15B, TENT5A, CAVIN2, TTLL12, TAL1, ZFP36L1, CREBL2, ARHGAP8, COL1A2, ZFP91, NADK, RUNX1T1, SLC38A1, DDX47, CTDSPL2, CSRNP3, ZNF800,
PLAGL2, ZFHX3, ZNF746, PPP2R5A, CAV1, CCDC93, ZC3H4, PSME3, SMAD2, NTN1, ABI2, PACSIN1, RMDN3, LAMC1, STXBP5, ENO1, GOLGA1, NFATC2, SEPTIN11, TK2, LEMD3, DDHD2, UBE2E2, HMGB3, SNAPIN,
ITPRIPL2, MTCH1, CALU, ANOS1, EPB41, TLE5, FBXL17, AGPAT4, SPAG1, ALDH5A1, TRIM2, SOX12, ATP11B, HIF1AN, KLF9, KAT7, RHOA, CLDN12, LNPEP, PLPP2, C11orf58, CYCS, SESTD1, MBD2, ATP6V1G1,
UBE2R2, TMEM192, NR2C2AP, MBNL1, SPTLC1, AC011462.1, FRMD6, IGF1R, TMEM107, OTUD5, ATP2B2, NOL4L, RTL6, TMEM131, RNF146, CBL, MECOM, SNTB2, TLE4, AC078927.1, LAMTOR4, IFITM1, FBLN5, ZC3H7A, NOP10,
PPP1CA, ESR1, SPECC1, CNOT7, TEAD2, NSG2, MBNL2, SLC7A11, HOXD10, KANSL3, ANKS1A, GID4, HMGCR, SNN, ATRX, SDC1, GOLGA7, CDV3, VMA12, GOLPH3, HSPB7, SMAD1, SLC67A2, ROBO1, HOXC8,
EVL, TBC1D10B, SNX1, SMCR8, CCND1, HOXA10, KIAA2013, FBXL3, GPBP1L1, HSPB1, FAM222B, DTWD2, SDC2, ZMIZ1, NFIL3, SLC68A1, AL136295.5, CRTAP, TMEM106B, DNAJB14, IRF2BP2, BCL11B, OTULIN, NEBL, LIMD2,
KLF11, TMEM132B, DHFR, APBB2, RXRA, IQSEC1, SMC1A, CPSF4, RNF138, TMEM161B, SPARC, KPNA6, ITPRIP, POLR3E, IRF9, AR, ENTR1, CUL4B, IGF2, STX17, SERPINH1, SENP1, HDIP1, KHDRBS1, CPSF6,
GUCY1A1, PI15, VAT1, AL031681.2, ADAM9, TRIP13, HAUS2, OLR1, CAD, KBTBD2, NSD2, PAQR3, ZCCHC2, TGFBR1, MXD4, ACER3, ACOX1, MTR, ITGA2, KIF11, SLC4A7, DPYSL2, TOP1, ATP5IF1, GTPBP8,
ACLY, CTDSPL, TMBIM6, ASF1B, PNMA1, ELOVL1, MICAL3, MBTD1, PPAT, MTMR3, TAOK1, RNF152, NIPA1, CENPM, SLC39A3, PBRM1, CYTH1, CDH13, VPS37B, SSU72, EDEM3, POLR1F, SLC35F5, SFSWAP, RGMA,
STIMATE, TPD52L2, SETX, FOXG1, MAP4K4, TEAD1, VLDLR, SNAI2, MCU, SOS1, HIPK1, GSE1, DCTN4, BUB1, PLS3, XPC, FBXO10, ZNF430, CNEP1R1, MTAP, AC136475.9, TPPP, MDFIC, FBXO21, RAB2A,
MOB1A, MIA-RAB4B, RAVER1, GIGYF1, SKA2, FBXO31, MAP4K3, PDE7B, SLC35E1, LPCAT1, CTSB, BACC1, TSEN15, GNL3L, M6PR, ZNF623, SNRPB, KCTD20, ZNF609, EPAS1, OXSR1, ATG9A, IGF2BP2, KPNA3, ZNF106,
SDE2, BCL2L11, POGLUT3, RHOF, OSMR, SINHCAF, FBXL20, JPH1, KAT6A, ZNF146, ABI1, S100A16, MYO6, BTG2, PRKACA, CSNK1G2, PLPPR2, AKAP9, IGF2BP1, EPS15, LPP, SFT2D2, NDFIP2, HOMEZ, ZDHHC17,
DHRS3, AREL1, CHST3, TNRC6B, WDR36, HGSNAT, RBBP5, ATP6V1E1, SLC5A3, MIER3, ANXA5, CCNT1, SEPTIN8, N4BP1, VPS26A, GPATCH2L, ZNF24, EMP2, BNIP2, MSI2, COX19, HTATSF1, RAD9A, PTPN9, HABP4,
STRN3, NFAT5, LBH, ITGB8, TIMP2, MAZ, C4orf46, PUM1, BNIP3L, CHIC1, CBX6, AGO1, CLEC16A, NFKBIA, RTN4, PTTG1IP, SF3A1, SPEN, C1RL, DDX21, DCAF7, TBL1X, CREB3L2, NCOA7, MTF2,
IFNAR1, AXIN2, RGS3, RNF11, GALNT10, CPD, MDM2, TRPS1, PTPRK, SPRING1, SOCS2, RCC2, GNS, EI24, ACSL4, SNX3, PAK2, USP53, CCR6, HOXA13, CAMSAP2, ZNF592, TTF2, S100PBP, XBP1,
IRGQ, CERS6, UHMK1, CDC25B, SCN1A, CLEC2D, RIMS3, PIM3, MAX, ACOT7, ELK4, TEK, TBC1D9B, PEX19, WASF2, SLC35B4, NUP153, KIAA0319L, VSIG10, PDCD6IP, CELF2, NUDT16, STAT2, CDC25A, AC132217.2,
THOC2, ATPAF1, C1orf174, ALYREF, BHLHE40, POLR1A, TXNRD1, MINDY1, CYB561D2, PITHD1, PRKAR2A, SUB1, CALD1, PHC3, DNAJB5, TTC39C, ZNF761, FRMD4A, RMND5A, GGA3, WTAP, QDPR, SH3KBP1, FAM168A, SMURF1,
SLC6A6, ZNF521, RBL2, CD93, ARIH1, PLXNA2, ISG20L2, STK4, CSNK2A1, PRKX, APPL1, MPRIP, TIMM10B, PELI1, SCARB1, DBT, TPT1, ATG14, MAL2, CCDC47, ZNF10, EFR3A, CCDC68, CRTC3, SUN1,
ZNF714, PPIP5K1, CYP1B1, ARL6IP5, TMEM222, LIFR, PFN2, FOXC1, TMEM38B, CD44, IL13RA1, MOB3B, EIF4ENIF1, ZBTB34, WSB1, GATAD2B, DMXL1, STC2, AGFG1, PAQR4, RAP2B, STX6, RAB5B, ZNF516, ANGEL2,
SLC17A5, SPTBN1, SNX19, IST1, SMC2, DNAJC6, RRAGB, CLK2, ELK3, MTCL1, HS6ST3, MRPS16, ANKS6, TGFBR3, SLC35F1, R3HDM4, RETREG2, NCAPD2, TMBIM4, C12orf76, RPRD1B, BTRC, ONECUT2, DUSP7, FNTA,
SLC71A2, ELP5, RIMOC1, MAST3, MAF1, SLC38A7, RFLNB, CARD8, EP400, DNMBP, JAK1, RMND5B, NCOA4, SEC61A1, TCF7L2, CUL4A, MBD6, DNAJB1, BRMS1L, RAPGEF2, HILPDA, MFAP3L, MED26, HMGA1, GJC1,
ENAH, CCND2, USP34, XPO7, NUP160, KDELR2, GINS4, CHMP4B, MXRA7, RHOD, CHD2, NEMP1, FBN2, TBC1D5, CANX, LPGAT1, MTPN, SPECC1L, WDR7, RPS6KC1, MEF2C, SLC38A2, GCA, PJA2, NCKAP1,
AMMECR1L, PPP4R1, EFNB2, USP36, CCNE2, BTF3L4, CC2D1B, WASF3, ATP2B1, ZDHHC12, CEP350, SF3B1, GPRC5A, CASD1, ANTXR1, UBXN7, PLPP1, ZNF117, ZNF561, GALNT7, PRXL2A, AL121594.1, ZNF217, CARD10, HNRNPK,
MECP2, ARSB, WDR82, DENND11, SRSF1, ARPP19, ERCC6, CLCN5, ZNF513, NFATC1, MTRFR, CAP1, CHMP7, CREBZF, IL10, SUOX, PSMA6, TMEM127, PRSS16, AKAP13, ACVR2B, RNF139, ERRFI1, LIN28B, PURA,
BUB3, IDS, PLXND1, ZNF25, PAG1, SKI, ADH5, RNF144A, AHRR, TRIO, CTBP1, AC026464.6, PER2, PAFAH1B2, SARAF, DECR2, MTMR14, HK2, GIGYF2, TMED10, GALNS, ATP6AP1, RNF187, ARL13B, FOXO1,
WARS1, MYO10, PSMD5, ILF3, PTGFRN, NOL11, MYL12B, FGFR1, CHAMP1, RBCK1, DONSON, EXTL3, ZNF460, PURB, ZC3H7B, SLC29A2, SBNO1, FBXO44, PPIL2, ACTR1A, TMEM184B, LONP2, IFITM2, YWHAG, TNFAIP3,
WASL, PHF8, CDC42SE2, RPUSD4, DELE1, MRPL30, KLHDC10, SYNJ2BP, CNP, TGOLN2, HAS2, SOX18, ASIC1, BMP2K, COL18A1, MORF4L1, NR5A2, DIXDC1, PRKCSH, FADS2, CDS2, GAN, ARID5B, SPRTN, RELT,
SLC9A1, PEF1, TPMT, PDE4D, RIPK1, TJAP1, HS2ST1, KPNA1, SAR1A, BAZ2A, SUPT16H, RAP1B, UBXN4, NUFIP2, EEIG1, NAB1, SIKE1, AP2B1, ASAP2, RAB3GAP2, C6orf89, RNF20, EXOC7, CDKN1B, COPA,
NPTN, SLC30A9, HOOK1, TAOK2, RCN2, MTDH, MROH1, RABEP1, PAPPA, CDC42SE1, OGT, ARMC6, CTSL, CARM1, ZNF395, CASP3, ASF1A, SLC52A2, SPATS2L, DDX18, RBM12, FNDC3A, HUWE1, MKRN2, ARHGEF7,
CSNK1E, CD164, TM9SF2, RNMT, PCSK6, COX7A2L, EIF3L, CDCA5, CRTC2, FUBP1, RBM12B, DPP9, XRN1, RAB27B, GDAP2, SMG1, DCUN1D4, POM121, BICD2, BPTF, GORASP1, PCDH19, XPO4, AJAP1, GNAI1,
SLC8A1, LRRC40, TAF4B, DDI2, C9orf40, NOS3, PDF, IP6K2, MREG, SLC36A1, SRP9, CHLSN, CDR2, GLOD4, ZKSCAN8, PLPPR4, SLF2, WDR45B, EFNA1, IFITM3, METAP1D, MORC3, GLMP, PIKFYVE, PPP1R15B,
GBA2, PTPN12, OSBP, RAB3GAP1, HOXB9, PDCD6-AHRR, COPZ1, ERLIN2, CCDC117, RAP2C, TCF3, SPART, CLMP, LMO7, ATP6V1A, NTN4, FHDC1, ADGRL2, IRF4, BCKDHA, SGPL1, INPP5B, F2R, LMNB2, BTBD1,
RPS6KB1, ZNF33A, ATP1A2, APMAP, CREB5, MAP2, FAM8A1, MARCHF7, MIEN1, ZNF697, BASP1, ZNF704, FAM177A1, ARHGAP21, TMOD2, QKI, EAF1, PDXDC1, MED13L, DENND4B, PCP4, GET1, TRAF7, ARHGAP32, CRCP,
ELOVL2, CCNJL, CS, GLUD1, ZBTB39, LCLAT1, ZNF37A, CEP112, CCNJ, RNF213, SEMA6A, SOX4, SMAD5, TOP2A, GRHL2, C15orf40, CCT5, NIPAL3, CACFD1, SLC39A1, AZIN1, NDST1, AKIRIN2, MAP7D1, MCL1,
PHACTR2, CTDSP2, CAST, DUSP5, LFNG, TMEM181, GATA4, AGO2, ZNF462, NSD3, CYFIP1, ATP11A, S1PR1, CWC25, PEAK1, HSP90AA1, SPOP, CSRNP1, NR2C2, ARHGAP12

microRNA: hsa-miR-552-3p
